# multivesicular body

Organism: Aspergillus nidulans FGSC A4
Source: Gene Ontology annotations
Aspect: cellular component
Evidence codes: IBA biological aspect of ancestor; IEA electronic annotation

A type of endosome in which regions of the limiting endosomal membrane invaginate to form internal vesicles; membrane proteins that enter the internal vesicles are sequestered from the cytoplasm.

Genes annotated directly (1):
- AN5812: is active in, IEA

Genes annotated directly: is active in, IBA (8):
ANIA_00255, ANIA_01365, ANIA_05632, ANIA_06898, ANIA_06920, ANIA_07310, ANIA_09396, snf7

Further genes annotated to more specific terms (2):
atg15, mon1

Identifier: GO:0005771
Synonyms: multivesicular endosome; MVB; MVE
Parent terms: is a late endosome
Child terms with annotated genes: multivesicular body membrane (2)
